# GOBP_MITOCHONDRIAL_CALCIUM_ION_TRANSMEMBRANE_TRANSPORT

Organism: Homo sapiens
Source: MSigDB 2026.2.Hs, GO biological process

mitochondrial calcium ion transmembrane transport

Members (23):
- AFG3L2 (AFG3 like matrix AAA peptidase subunit 2)
- GHITM (growth hormone inducible transmembrane protein)
- HSPA9 (heat shock protein family A (Hsp70) member 9)
- ITPR1 (inositol 1,4,5-trisphosphate receptor type 1)
- LETM1 (leucine zipper and EF-hand containing transmembrane protein 1)
- LETM2 (leucine zipper and EF-hand containing transmembrane protein 2)
- MAIP1 (matrix AAA peptidase interacting protein 1)
- MCU (mitochondrial calcium uniporter)
- MCUB (mitochondrial calcium uniporter dominant negative subunit beta)
- MCUR1 (mitochondrial calcium uniporter regulator 1)
- MICU1 (mitochondrial calcium uptake 1)
- MICU2 (mitochondrial calcium uptake 2)
- MICU3 (mitochondrial calcium uptake 3)
- PMPCB (peptidase, mitochondrial processing subunit beta)
- PSEN2 (presenilin 2)
- SLC25A23 (solute carrier family 25 member 23)
- SLC8A3 (solute carrier family 8 member A3)
- SLC8B1 (solute carrier family 8 member B1)
- SMDT1 (single-pass membrane protein with aspartate rich tail 1)
- SPG7 (SPG7 matrix AAA peptidase subunit, paraplegin)
- TMEM65 (transmembrane protein 65)
- UCP2 (uncoupling protein 2)
- VDAC1 (voltage dependent anion channel 1)

Exact source: GO:0006851
